Set: Thioamides
Species: Homo sapiens
Database: Enrichr library PhenGenI Association 2021
Set type: genes mapped to variants associated with a trait
Resource: https://www.ncbi.nlm.nih.gov/gap/phegeni

Genes (15):
PSORS1C1 DHFRP2 HCG26 SNORD52 HLA-C MUC22 HCG27 HLA-DRA TAP2 SNORD48 HCG22 FGFR3P1 PHLDB2 BTNL2 SNHG32
